# mir591

Organism: Homo sapiens
Source: Harmonizome dataset GeneRIF Biological Term Annotations
Set type: biological term
Association: gene-biological term associations from literature-supported statements describing functions of genes
Measurement: association by literature curation

microRNA 591. microRNAs (miRNAs) are short (20-24 nt) non-coding RNAs that are involved in post-transcriptional regulation of gene expression in multicellular organisms by affecting both the stability and translation of mRNAs. miRNAs are transcribed by RNA polymerase II as part of capped and polyadenylated primary transcripts (pri-miRNAs) that can be either protein-coding or non-coding. The primary transcript is cleaved by the Drosha ribonuclease III enzyme to produce an approximately 70-nt stem-loop precursor miRNA (pre-miRNA), which is further cleaved by the cytoplasmic Dicer ribonuclease to generate the mature miRNA and antisense miRNA star (miRNA*) products. The mature miRNA is incorporated into a RNA-induced silencing complex (RISC), which recognizes target mRNAs through imperfect base pairing with the miRNA and most commonly results in translational inhibition or destabilization of the target mRNA. The RefSeq represents the predicted microRNA stem-loop. [provided by RefSeq, Sep 2009] (NCBI Entrez Gene Database, 693176)

Genes (2):
- MIR106A (microRNA 106a)
- MIR591 (microRNA 591)
